Organism: Dictyostelium discoideum
Source: Gene Ontology annotations
Aspect: molecular function
Evidence codes: IBA biological aspect of ancestor; IDA direct assay; IEA electronic annotation; ISS sequence or structural similarity

Genes annotated directly (8):
- lkhA (leukotriene A4 hydrolase): enables, ISS
- xpnpep3: enables, IEA; ISS; IBA
- metap2: enables, IBA
- DDB_G0287013 (hypothetical protein): enables, IEA; IBA
- psaA (puromycin-sensitive aminopeptidase-like protein): enables, IDA PMID:22345351; ISS
- lap: enables, IEA
- dnpep: enables, IEA; ISS
- xpnpep1: enables, IEA; ISS

Further genes annotated to more specific terms (6):
- metap1
- DDB_G0273539 (hypothetical protein)
- DDB_G0273419 (hypothetical protein)
- pepD (peptidase D)
- map1d
- psaB (puromycin-sensitive aminopeptidase-like protein)

GO term: aminopeptidase activity
Catalysis of the hydrolysis of a single N-terminal amino acid residue from a polypeptide chain.
Identifier: GO:0004177
Parent terms: is a exopeptidase activity
Child terms with annotated genes: initiator methionyl aminopeptidase activity (3); metalloaminopeptidase activity (13)
